developmental and epileptic encephalopathy 31B
Xenopus tropicalis, Alliance of Genome Resources disease annotations

A developmental and epileptic encephalopathy characterized by early-onset epilepsy, generalized muscular hypotonia, visual impairment, and severe neurodevelopmental delay that has material basis in homozygous mutation in the DNM1 gene on chromosome 9q34.

Identifier: DOID:0070376
Synonyms: DEE31B; developmental and epileptic encephalopathy 31B, autosomal recessive
Parent terms: is a autosomal recessive disease; is a developmental and epileptic encephalopathy
Evidence codes: IEA electronic annotation

Associated genes (1):
- dnm1 (dynamin 1): implicated via orthology, IEA based on DNM1 (Hsa)
